Organism: Homo sapiens
Source: MSigDB 2026.2.Hs, Human Phenotype Ontology

Members (103):
ACTA2, AIMP1, AIPL1, ALK, ALMS1, ATF6, ATP1A2, ATP1A3, CABP4, CACNA1A, CEP290, CHRDL1, CHRM3, CHRNA3, CNGA3, CNGB3, COL13A1, COL18A1, COL25A1, COLQ, CRB1, CRX, CTSH, DBH, DDC,
DNMBP, ELP1, ERCC6, FDXR, GALC, GDF6, GNAT2, GNB2, GUCY2D, HACE1, HCRT, HHAT, HLA-DQB1, HLA-DRB1, IFT140, IMPDH1, IQCB1, ITPR1, KCNJ13, KIF1B, KIF21A, KLC4, LAMB2, LCA5, LIN28B,
LMO1, LOXL1, LRAT, MOG, MPZ, MT-TL2, MYCN, MYH11, MYL9, NMNAT1, NOTCH2NLC, ORAI1, OSTM1, OTX2, P2RY11, PCYT1A, PDE6C, PDE6H, PEX10, PEX7, PHOX2A, PHOX2B, PHYH, PMP22, PRNP,
PRORP, PRPH2, PRPS1, PSAP, RAB18, RD3, RDH12, RHOBTB2, RPE65, RPGR, RPGRIP1, SCN2A, SH3TC2, SIX6, SLC1A3, SLC2A1, SPATA7, STIM1, TM2D3, TMEM53, TNFSF4, TUBA1A, TUBB2B, TUBB3, TUBB4B,
TULP1, USP45, ZNF365

Gene set: HP_ABNORMAL_PUPILLARY_FUNCTION
Abnormal pupillary function. A functional abnormality of the pupil. [https://orcid.org/0000-0002-0736-9199]
Exact source: HP:0007686
